Organism: Homo sapiens
Source: miEAA, miRPathDB GO Biological process mature

microRNAs (1):
- hsa-miR-33b-5p

microRNA set: cell killing
